Organism: Homo sapiens
Source: MSigDB 2026.2.Hs, GO biological process

Members (1262):
AAMP, ABCC1, ABCC8, ABI3, ABL1, ABL2, ACE, ACKR2, ACKR3, ACKR4, ACTA2, ACTG1, ACTN4, ACVR1, ACVR1B, ACVR1C, ACVRL1, ADAM10, ADAM15, ADAM17, ADAM7, ADAM8, ADAM9, ADAMTS1, ADAMTS9,
ADARB1, ADAT2, ADGRA2, ADGRB1, ADGRE2, ADGRG1, ADGRG3, ADIPOQ, ADIPOR1, ADORA3, ADRA2A, ADTRP, AFDN, AGER, AGO2, AGR2, AGT, AGTR1, AGTR2, AIF1, AIRE, AKAP12, AKIRIN1, AKT1, AKT2,
AKT3, ALKBH1, ALOX15B, ALOX5, AMOT, AMOTL1, AMOTL2, ANGPT1, ANGPT2, ANGPT4, ANGPTL3, ANO6, ANOS1, ANXA1, ANXA3, AP1AR, APC, APELA, APOA1, APOD, APOE, APOH, APP, APPL1, APPL2,
ARF6, ARHGAP18, ARHGAP4, ARHGDIB, ARHGEF16, ARHGEF2, ARHGEF39, ARHGEF7, ARID2, ARID4A, ARID4B, ARPIN, ARRB2, ARSB, ASCL2, ATM, ATOH7, ATOH8, ATP1A2, ATP1B2, ATP2B4, ATP5F1A, ATP5F1B, AZU1, BAG4,
BBS1, BBS2, BBS4, BCAR1, BCAS3, BCR, BDKRB1, BEX4, BIN2, BMP10, BMP2, BMP4, BMP5, BMP7, BMPER, BMPR1A, BMPR2, BRMS1, BRMS1L, BSG, BST1, BST2, C1QBP, C1QTNF8, C3,
C3AR1, C5, C5AR1, C5AR2, CADM4, CALCA, CALR, CAMK1D, CAMK2A, CAMK2B, CAMSAP3, CAPN7, CARD10, CARMIL1, CARMIL2, CARTPT, CASP8, CASR, CASS4, CATSPER1, CAV1, CAVIN1, CBLL1, CCAR1, CCDC125,
CCDC25, CCL1, CCL11, CCL13, CCL14, CCL15, CCL16, CCL17, CCL18, CCL19, CCL2, CCL20, CCL21, CCL22, CCL23, CCL24, CCL25, CCL26, CCL27, CCL28, CCL3, CCL3L3, CCL4, CCL4L2, CCL5,
CCL7, CCL8, CCN1, CCN3, CCN4, CCR1, CCR10, CCR2, CCR3, CCR4, CCR5, CCR6, CCR7, CCR8, CCR9, CCRL2, CD151, CD200, CD200R1, CD300A, CD300H, CD4, CD40, CD47, CD63,
CD69, CD74, CD81, CD9, CD99, CDC42, CDH1, CDH11, CDH13, CDH5, CDK6, CEACAM1, CEACAM6, CEMIP, CEP43, CERS2, CFAP20, CFAP206, CFAP69, CFL1, CGA, CH25H, CHGA, CHRD, CHRM1,
CHRM4, CHST2, CHST4, CIB1, CITED2, CKLF, CLASP1, CLASP2, CLDN1, CLDN19, CLDN3, CLDN4, CLDN5, CLEC7A, CLIC4, CLN3, CLXN, CMKLR1, CMTM1, COL1A1, COL3A1, COLEC10, CORO1A, CORO1B, CORO1C,
CORT, CPNE3, CREB1, CREB3, CRIPTO, CRK, CRKL, CSF1, CSF1R, CSF2, CSNK2B, CTNNA2, CTSG, CTSH, CTTN, CUL5, CX3CL1, CX3CR1, CXADR, CXCL1, CXCL10, CXCL11, CXCL12, CXCL13, CXCL14,
CXCL16, CXCL17, CXCL2, CXCL3, CXCL5, CXCL6, CXCL8, CXCL9, CXCR1, CXCR2, CXCR3, CXCR4, CXCR5, CXCR6, CYGB, CYP1B1, CYP7B1, CYRIB, DAAM2, DAB2, DAB2IP, DACH1, DAG1, DAPK2, DAPK3,
DCN, DDR2, DDRGK1, DDT, DEFA1, DEFA1B, DEFA4, DEFB1, DEFB103A, DEFB103B, DEFB104A, DEFB104B, DEFB109B, DEFB110, DEFB114, DEFB124, DEFB130A, DEFB130B, DEFB131A, DEFB133, DEFB4A, DLC1, DLG5, DLL4, DMTN,
DNAI3, DNAJA4, DNM1L, DOCK1, DOCK10, DOCK4, DOCK5, DOCK7, DOCK8, DPEP1, DPP4, DPYSL3, DRD1, DRD2, DSCAM, DSG3, DSG4, DUOX1, DUOX2, DUOXA2, DUSP1, DUSP10, DUSP22, DUSP3, EDN1,
EDN2, EDN3, EDNRB, EFNA1, EFNA5, EFNB2, EGF, EGFR, EGR3, ELANE, ELMO1, ELMO2, ELMO3, ELP3, ELP5, ELP6, EMC10, EMILIN1, EMILIN2, EMP2, ENG, ENPP2, EP300, EPB41L4B, EPHA1,
EPHA2, EPHA4, EPHA7, EPHB1, EPHB2, EPPIN, EPPK1, ERBB4, ETS1, EVL, EZH2, F10, F2R, F2RL1, F3, F7, FADD, FAM107A, FAM110C, FAM89B, FAT1, FBLN1, FBN2, FBXO5, FBXO7,
FER, FERMT1, FERMT2, FERMT3, FES, FFAR2, FGF1, FGF10, FGF16, FGF17, FGF18, FGF19, FGF2, FGF20, FGF21, FGF22, FGF23, FGF3, FGF4, FGF5, FGF6, FGF7, FGF8, FGF9, FGFBP1,
FGFR1, FGR, FIGNL2, FLNA, FLRT2, FLRT3, FLT1, FLT4, FN1, FOSL1, FOXC2, FOXO3, FOXO4, FOXP1, FPR1, FPR2, FRMD5, FSHB, FUT1, FUT3, FUT4, FUT7, FUT9, FUZ, FZD4,
GAB1, GADD45A, GAS2L2, GAS6, GATA2, GATA3, GBF1, GCNT1, GCNT2, GCSAM, GCSAML, GDF15, GDF2, GDNF, GFUS, GHSR, GJA1, GLI1, GLIPR2, GLUL, GNA12, GNA14, GNAI2, GPER1, GPI,
GPLD1, GPNMB, GPR15LG, GPR161, GPR183, GPR25, GPR35, GRB7, GREM1, GRIA1, GRN, GSK3B, GSTP1, GTPBP4, HACE1, HAS1, HAS2, HBEGF, HCRTR2, HDAC1, HDAC2, HDAC5, HDAC6, HDAC7, HDAC9,
HGF, HIF1A, HMGB1, HMGB2, HMOX1, HOXA7, HOXB9, HPSE, HRAS, HRG, HSD3B7, HSPA5, HSPA8, HSPB1, HTN1, HTR1D, HYAL2, ICAM1, IDH2, IFITM1, IFNG, IGF1, IGF1R, IGFBP3, IGFBP5,
IGSF10, IGSF8, IL10, IL12A, IL16, IL17RA, IL17RC, IL1B, IL23A, IL24, IL27RA, IL33, IL34, IL4, IL6, IL6R, ING1, ING2, INPP5F, INS, INSL3, INSR, IQCF1, IQSEC1, IRGC,
ITGA1, ITGA2, ITGA2B, ITGA4, ITGA5, ITGA6, ITGAV, ITGAX, ITGB1, ITGB1BP1, ITGB2, ITGB3, JAG1, JAK2, JAM2, JAM3, JAML, JCAD, JUP, KANK1, KDR, KIF14, KIF20B, KIF21A, KIF26A,
KIF2A, KIF9, KIT, KLF4, KLRC4-KLRK1, KLRK1, KRIT1, KRT16, KRT5, KRT6A, KRT6B, L1CAM, LAMA1, LAMA2, LAMA3, LAMA4, LAMA5, LAMB1, LAMC1, LAMC2, LCN2, LDB1, LDB2, LDLRAD4, LECT2,
LEF1, LGALS3, LGALS9, LGALS9B, LGALS9C, LGMN, LGR6, LIMA1, LIMCH1, LMNA, LMO4, LPAR1, LRCH1, LRP1, LRRC15, LRRK2, LTB4R2, LYN, LYST, LYVE1, MACF1, MACIR, MACO1, MADCAM1, MAGI2,
MALAT1, MAP2K1, MAP2K3, MAP2K5, MAP3K7, MAP4K4, MAPK1, MAPK14, MAPK15, MAPK3, MAPRE2, MARVELD3, MAZ, MCAM, MCC, MCTP1, MCU, MDK, MDM2, MEAK7, MECP2, MEF2C, MEGF8, MEOX2, MET,
MGAT3, MGAT5, MIA3, MICOS10-NBL1, MIEN1, MIF, MIIP, MINK1, MIR1-1, MIR101-1, MIR10A, MIR10B, MIR126, MIR128-1, MIR129-1, MIR1290, MIR1298, MIR130A, MIR132, MIR133A1, MIR133B, MIR135B, MIR137, MIR138-1, MIR140,
MIR143, MIR145, MIR146A, MIR149, MIR150, MIR151A, MIR152, MIR15A, MIR15B, MIR16-1, MIR181A2, MIR181B1, MIR181D, MIR182, MIR185, MIR1908, MIR193A, MIR196A1, MIR199A1, MIR19A, MIR19B1, MIR200A, MIR200B, MIR200C, MIR204,
MIR205, MIR206, MIR208A, MIR20A, MIR21, MIR210, MIR212, MIR214, MIR218-1, MIR22, MIR221, MIR222, MIR223, MIR224, MIR2355, MIR23A, MIR24-1, MIR26A1, MIR27A, MIR27B, MIR296, MIR29A, MIR29B1, MIR29C, MIR302C,
MIR30A, MIR30C2, MIR31, MIR3173, MIR320A, MIR329-1, MIR335, MIR338, MIR342, MIR34A, MIR361, MIR362, MIR376C, MIR379, MIR410, MIR424, MIR448, MIR449A, MIR451A, MIR483, MIR487B, MIR491, MIR492, MIR493, MIR494,
MIR495, MIR497, MIR499A, MIR503, MIR505, MIR519D, MIR520D, MIR543, MIR551A, MIR588, MIR590, MIR638, MIR640, MIR665, MIR711, MIR885, MIR892B, MIR9-1, MIR92A1, MIR92B, MIR93, MIR939, MIRLET7A1, MIRLET7B, MIRLET7F1,
MIRLET7G, MITF, MKKS, MMP14, MMP2, MMP7, MMP9, MMRN2, MOSPD2, MPP1, MRGPRX2, MSMP, MSN, MSTN, MTA2, MTOR, MTUS1, MYADM, MYCBP2, MYCNOS, MYLK, MYO1C, MYO1F, MYOC, MYOCD,
NAV3, NBL1, NCKAP1L, NDRG4, NEDD9, NEXMIF, NEXN, NF1, NF2, NFE2L2, NGFR, NHERF1, NINJ1, NIPBL, NKD1, NKX2-1, NODAL, NOG, NOS3, NOTCH1, NOVA2, NPPC, NR2F2, NR4A1, NR4A3,
NRG1, NRG3, NRP1, NRP2, NSMF, NTF3, NTN1, NTNG1, NTNG2, NTRK3, NTSR1, NUMB, NUS1, OGT, OR10J5, OXSR1, P2RX4, P2RY12, P4HB, PADI2, PAK1, PARD6B, PARVA, PATZ1, PDCD10,
PDCD6, PDE4B, PDGFA, PDGFB, PDGFC, PDGFD, PDGFRA, PDGFRB, PDPK1, PDPN, PEAK1, PEAK3, PECAM1, PERP, PF4, PF4V1, PFN1, PFN2, PGAM4, PGF, PHACTR1, PHLDB2, PHPT1, PIK3C2A, PIK3CA,
PIK3CB, PIK3CD, PIK3CG, PIK3R3, PIKFYVE, PIN1, PINK1, PIP5K1A, PIP5K1C, PIP5KL1, PKN1, PKN2, PLA2G1B, PLA2G7, PLAA, PLAU, PLAUR, PLCB1, PLCB2, PLCG1, PLCG2, PLD1, PLEC, PLEKHG3, PLEKHG5,
PLET1, PLG, PLK2, PLP2, PLPP3, PLVAP, PLXNA1, PLXNA2, PLXNA3, PLXNA4, PLXNB1, PLXNB2, PLXNB3, PLXNC1, PLXND1, PNOC, PODN, PODXL, POPDC1, POSTN, POU4F2, PPARD, PPARG, PPBP, PPIA,
PPIB, PPM1F, PPP2R3A, PPP3CA, PRAG1, PRCP, PRDM14, PREX1, PRKCA, PRKCD, PRKCE, PRKCQ, PRKD1, PRKD2, PRKG1, PRKX, PROK2, PROX1, PRR5L, PTAFR, PTEN, PTGDR2, PTGER4, PTGS2, PTK2,
PTK2B, PTN, PTP4A1, PTPN1, PTPN2, PTPN23, PTPRC, PTPRG, PTPRJ, PTPRK, PTPRM, PTPRO, PTPRR, PTPRT, PTPRU, PYCARD, RAB11A, RAB13, RAB25, RAB40B, RAC1, RAC2, RAC3, RACK1, RALA,
RALBP1, RAP2A, RAP2B, RAP2C, RAPGEF2, RARRES2, RBBP4, RBBP7, RCC2, RECK, RELN, RET, RFFL, RGCC, RHOA, RHOB, RHOC, RHOD, RHOG, RHOJ, RICTOR, RIGI, RIN2, RIN3, RIPK3,
RIPOR1, RIPOR2, RNASE10, RNASE2, RNASE3, RNF20, RNF41, RNF7, ROBO1, ROBO2, ROBO3, ROBO4, ROCK1, ROCK2, ROR2, RPS19, RRAS, RREB1, RTN4, RUFY3, RYK, S100A11, S100A12, S100A14, S100A4,
S100A7, S100A8, S100A9, S1PR1, SAA1, SACK1H, SAP130, SAP30, SAP30L, SASH1, SBDS, SCAI, SCARB1, SCG2, SCN1B, SCRIB, SDC4, SDCBP, SELE, SELP, SEMA3A, SEMA3B, SEMA3C, SEMA3D, SEMA3E,
SEMA3F, SEMA3G, SEMA4A, SEMA4B, SEMA4C, SEMA4D, SEMA4F, SEMA4G, SEMA5A, SEMA5B, SEMA6A, SEMA6B, SEMA6C, SEMA6D, SEMA7A, SEMG1, SEMG2, SERPINB1, SERPINE1, SERPINE2, SERPINF1, SFRP1, SFRP2, SH3BP1, SH3RF2,
SHH, SHTN1, SIN3A, SIN3B, SINHCAF, SIRT1, SLAMF8, SLC12A2, SLC26A5, SLC8B1, SLIT1, SLIT2, SLIT3, SLK, SLURP1, SMAD3, SMAD7, SMIM22, SMO, SMOC2, SMURF2, SNAI1, SNAI2, SOCS7, SOD2,
SORL1, SOX9, SP1, SP100, SPAG9, SPARC, SPATA13, SPHK1, SPI1, SPINT2, SPN, SPNS2, SPOCK2, SPOCK3, SPRED1, SPRY2, SRC, SRCIN1, SRF, SRGAP1, SRGAP2, SRGAP2B, SRGAP2C, SRGAP3, SRP54,
SRPX2, SSH1, SST, ST3GAL4, STAP1, STARD13, STAT3, STAT5A, STC1, STK10, STK24, STK26, STK39, STK4, STX3, STX4, SUDS3, SULF1, SUN2, SVBP, SWAP70, SYDE1, SYK, SYNE2, SYNJ2BP,
SYNPO2, TAC1, TAC3, TAC4, TACR1, TACR2, TACR3, TACSTD2, TAFA4, TALAM1, TBC1D24, TBCCD1, TBX5, TBXA2R, TCAF1, TCAF2, TEK, TERT, TET1, TEX101, TGFB1, TGFB2, TGFBR1, TGFBR3, THBS1,
THBS4, THY1, TIAM1, TIMP1, TIRAP, TJP1, TMEFF2, TMEM102, TMEM196, TMEM201, TMIGD1, TMIGD3, TMSB10, TMSB15A, TMSB15B, TMSB15C, TMSB4X, TMSB4Y, TNC, TNF, TNFAIP6, TNFRSF11A, TNFRSF14, TNFRSF18, TNFSF11,
TNFSF18, TNN, TNR, TP53INP1, TPM1, TPPP2, TRADD, TREM1, TREM2, TRIB1, TRIM32, TRIP6, TRPM2, TRPM4, TRPV4, TSC2, TTBK2, TTLL6, TUBB2B, TWIST1, TWIST2, UBE2I, ULK4, UNC5C, USP14,
USP17L2, VASH1, VCL, VEGFA, VEGFB, VEGFC, VEGFD, VIL1, VPS35, VRK1, VSIR, VTN, WAS, WASHC1, WASL, WDR1, WDR62, WNK1, WNT4, WNT5A, WNT5B, WNT7B, XBP1, XCL1, XCL2,
XCR1, XG, YTHDF1, YTHDF3, ZC3H12A, ZMYND8, ZNF268, ZNF304, ZNF580, ZNF609, ZNF703, ZP3

Gene list: GOBP_LOCOMOTION
locomotion
Exact source: GO:0040011
